respiratory syncytial virus infectious disease
Mus musculus, Rat Genome Database disease ontology annotations

A viral infectious disease that results in infection located in upper respiratory tract or located in lower respiratory tract, has material basis in Human respiratory syncytial virus (Orthopneumovirus hominis), which is transmitted by droplet spread of nasal secretions from an infected person while coughing or sneezing, or transmitted by contaminated fomites. The infection has symptom runny nose, has symptom fever, has symptom cough, has symptom wheezing, and has symptom respiratory distress.

Identifier: DOID:1273
Synonyms: respiratory syncytial virus; respiratory syncytial virus infection; RSV; RSV infection; RSV infectious disease
Parent terms: is a Pneumovirus Infections; is a Respiratory Tract Infections; is a viral infectious disease
Child terms with annotated genes: Respiratory syncytial virus bronchiolitis (1)
Evidence codes: IDA direct assay; IEP expression pattern; IMP mutant phenotype; ISO sequence orthology

Genes annotated directly (64):
- Pdcd1 (programmed cell death 1): IEP PMID:25465101; ISO PMID:25465101
- Ace2 (angiotensin converting enzyme 2): severity, IMP PMID:26813885 | treatment, ISO PMID:26813885
- Il9 (interleukin 9): IMP PMID:19915054 | susceptibility, ISO PMID:20503287
- Sarm1 (sterile alpha and HEAT/Armadillo motif containing 1): ISO from CTD PMID:24478430
- Cxcr3 (C-X-C motif chemokine receptor 3): IMP PMID:18624292
- Il10 (interleukin 10): severity, ISO PMID:20209309
- Il13 (interleukin 13): IMP PMID:18250447
- Tlr8 (toll-like receptor 8): ISO PMID:19386802 | severity, ISO PMID:32740454
- Icam1 (intercellular adhesion molecule 1): ISO from CTD PMID:17425601; ISO PMID:20209309
- Mmp2 (matrix metallopeptidase 2): IEP PMID:17254480
- Il33 (interleukin 33): IEP PMID:26044350; IMP PMID:28771101
- Aicda (activation-induced cytidine deaminase): treatment, IDA PMID:27721128
- Cxcl1 (C-X-C motif chemokine ligand 1): IEP PMID:20843364
- Ccr5 (C-C motif chemokine receptor 5): ISO PMID:12964123; ISO PMID:18439876
- Ticam1 (TIR domain containing adaptor molecule 1): ISO from CTD PMID:24478430
- Cxcl15 (C-X-C motif chemokine ligand 15): ISO PMID:29325581
- Muc5ac (mucin 5, subtypes A and C, tracheobronchial/gastric): IEP PMID:15130904
- Tnf (tumor necrosis factor): IEP PMID:15791294
- Ripk3 (receptor-interacting serine-threonine kinase 3): ameliorates, IMP PMID:33303545
- Il18 (interleukin 18): IDA PMID:20130064; ISO PMID:18043444
- Tlr6 (toll-like receptor 6): IMP PMID:19019963
- Ccl17 (C-C motif chemokine ligand 17): ISO PMID:17641031
- Rsad2 (radical S-adenosyl methionine domain containing 2): ISO PMID:23018837 | treatment, ISO PMID:23018837
- Cxcl10 (C-X-C motif chemokine ligand 10): IMP PMID:18624292
- Ifng (interferon gamma): ISO PMID:19352211; ISO from CTD PMID:21937650
- Tlr3 (toll-like receptor 3): IMP PMID:16424225
- Il5ra (interleukin 5 receptor, alpha): ISO PMID:16734609
- Cd28 (CD28 antigen): ISO PMID:18056387
- Irf1 (interferon regulatory factor 1): ISO PMID:20045913
- Tacr1 (tachykinin receptor 1): treatment, ISO PMID:10516226
- Il6 (interleukin 6): ISO PMID:19352211 | severity, ISO PMID:20622030
- Sftpa1 (surfactant associated protein A1): ISO PMID:10194154 | susceptibility, ISO PMID:19287351
- Cxcl9 (C-X-C motif chemokine ligand 9): IEP PMID:15916706
- Tlr7 (toll-like receptor 7): ISO PMID:19386802
- Scgb1a1 (secretoglobin, family 1A, member 1): IMP PMID:12847279
- Tlr4 (toll-like receptor 4): IMP PMID:19019963; ISO PMID:17709532 | susceptibility, ISO PMID:17264400
- Sftpb (surfactant associated protein B): ISO PMID:10194154 | severity, ISO PMID:17498296
- Ccl11 (C-C motif chemokine ligand 11): IEP PMID:10955955
- Il17a (interleukin 17A): severity, ISO PMID:19738511
- Ccl1 (C-C motif chemokine ligand 1): IEP PMID:11134301
- Mmp9 (matrix metallopeptidase 9): IEP PMID:17254480
- Ngfr (nerve growth factor receptor (TNFR superfamily, member 16)): ISO PMID:19824047
- Pde12 (phosphodiesterase 12): ISO from CTD PMID:26055709
- Ngf (nerve growth factor): ISO PMID:19824047
- Dnase1 (deoxyribonuclease I): ISO from CTD PMID:28780505
- Sftpd (surfactant associated protein D): ISO PMID:10194154 | susceptibility, ISO PMID:19287351
- Mir21a (microRNA 21a): ameliorates, IMP PMID:27448447
- Tlr2 (toll-like receptor 2): IMP PMID:19019963
- Cx3cr1 (C-X3-C motif chemokine receptor 1): IEP PMID:16424189 | severity, IMP PMID:12941892
- Ccl5 (C-C motif chemokine ligand 5): IEP PMID:19124761
- Cd1d1 (CD1d1 antigen): ameliorates, IMP PMID:32463330
- Tslp (thymic stromal lymphopoietin): IMP PMID:27156176; ISO PMID:28471975 | sexual dimorphism, IEP PMID:31076663
- Il5 (interleukin 5): severity, IMP PMID:25410867
- H2-M3 (histocompatibility 2, M region locus 3): ISO PMID:10706505
- Mx1 (MX dynamin-like GTPase 1): severity, ISO PMID:32740454
- Il1rl1 (interleukin 1 receptor-like 1): IMP PMID:11283151
- Il27 (interleukin 27): ameliorates, IMP PMID:22301139
- Cd274 (CD274 antigen): IEP PMID:25465101 | severity, IMP PMID:25465101
- Cftr (CF transmembrane conductance regulator): IMP PMID:20015999
- Il2ra (interleukin 2 receptor, alpha chain): IEP PMID:20639494
- Nos2 (nitric oxide synthase 2, inducible): treatment, ISO PMID:39606255
- Sftpc (surfactant associated protein C): IMP PMID:19304906; ISO PMID:17121584
- Marco (macrophage receptor with collagenous structure): severity, ISO PMID:32740454
- Tac1 (tachykinin 1): ISO PMID:10516226

Shown not to apply (1):
- Tlr4 : no association, ISO PMID:17449325

Further genes annotated to more specific terms (1):
Gc
